Set: RIBOSOME BIOGENESIS AND RNA PROCESSING
Species: Homo sapiens
Database: Enrichr library CM4AI U2OS Protein Localization Assemblies
Set type: subunits of a protein complex or assembly
Resource: https://cm4ai.org/

Genes (12):
SP100 DNAAF2 BMS1 RALY PBX2 RCL1 RALYL SPIDR MEIS2 SPRYD4 SWSAP1 PBX3
